Organism: Caenorhabditis elegans
Source: Gene Ontology annotations
Aspect: biological process
Evidence codes: IBA biological aspect of ancestor; IDA direct assay; IEA electronic annotation

Genes annotated directly (3):
- pah-1 (Phenylalanine-4-hydroxylase): involved in, IDA PMID:18460651; IDA PMID:20480196; IEA; IBA
- hgo-1 (Homogentisate 1,2-dioxygenase): involved in, IEA; IBA
- hpd-1 (4-hydroxyphenylpyruvate dioxygenase): involved in, IEA

Genes annotated directly: involved in, IBA; IEA (5):
fah-1, gst-42, gst-43, tatn-1, Y53G8B.1

GO term: L-phenylalanine catabolic process
The chemical reactions and pathways resulting in the breakdown of L-phenylalanine.
Identifier: GO:0006559
Synonyms: L-phenylalanine breakdown; L-phenylalanine catabolism; L-phenylalanine degradation
Parent terms: is a amino acid catabolic process; is a aromatic amino acid catabolic process; is a proteinogenic amino acid catabolic process
